Organism: Homo sapiens
Source: ChEA3 tissue library, all tissues
Content: genes co-expressed with the factor in samples of this tissue

Co-expressed genes (300):
CTCFL, ABCB10P4, SSX1, PRAME, SAGE1, CPED1, DSCR4, SOD1P3, CT55, RHOXF2, ALDH1A2, GAGE1, DSCR8, OR51B5, VWDE, SSX2, OR51B4, FAM178B, SSX3, XKR3, GS1-600G8.4, MEIOB, SSX2B, GTSF1, NMU,
NUP214, MAGEB1, ADAMTS14, TPTEP1, RHAG, CDC45, ACSM3, NAA11, CT45A10, FAR2P4, RP13-16H11.9, BX004987.1, KCNH2, HBBP1, UFD1, PKLR, FADS1, PES1P1, GABRE, UBBP4, MAGEC2, CRKL, HOXB9, PI4KAP2, RPL23AP47,
VENTXP3, UBE2L3, IGHVII-44-2, COL6A5, AL354822.1, ORC1, GAGE12F, GAGE12G, RPL23AP87, ADAMTSL4, KEL, MAGEC1, OR4G3P, RP11-536P16.5, PIM1, TMEM209, CSAG1, GART, SLC25A21, HMGN1P18, NARF, MPP1, ATAD5, GAGE2A, AC104131.1,
PPP2R5C, RBM48P1, ATXN3L, GYPE, UBAC1, MAGEA9B, C2orf92, PPIL2, ESRRB, CLIC2, RP11-307A17.2, CYP2F2P, SLC25A24P1, CR1L, MSH5, RP11-313J2.1, ASH2L, AARD, PAGE1, CHML, CRPPA, CHAF1B, PASD1, MAGEA3, ZYG11A,
SLC25A24P2, AFG2A, GAGE2E, AIG1, GYPA, ZNF674, LYRM7, KIF2C, NBPF6, LRIF1, NBPF4, TUFMP1, WRN, SMYD3, GATA1, MAGEA6, AUNIP, ZNF714, FOXL2NB, DCAF4L2, OLA1P3, CATSPER2P1, ABRAXAS1, RP11-286N22.8, ZNF99,
AC016712.1, TCF23, EPRS1, ASNS, MARCHF6, TCAM1P, SNX18P2, ZMYND8, PLCD1, HBG2, MAPK1, RTL10, HIC2, DCHS2, CEP152, CEACAM22P, PSMD5, TAL1, CYB5R5, ZNF788P, MRPL42, RPL23AP45, CEP85, DUSP19, WDR76,
CEP57L1, SCART1, ZNF431, MAGEA2, MAGEA12, OR7D2, OR52D1, KMT5A, ZNF215, AC156455.2, PTPRVP, STIL, ANKRD20A3P, RP5-1000K24.2, RFESD, TBPL1, RP11-288C17.1, PHF19, HBE1, CT45A8, CCDC38, IL40, RHOXF2B, LINC02898, MTND4P30,
AP006285.1, AP006285.2, TET1, PPIH, AC073065.3, THOC2, ZNF891, DLEU1, AC009299.4, HBZ, ABO, SYCP2L, PPP5D1P, ZNF713, ZBTB8B, PLEKHD1, THAP5, FASTKD1, RP11-455G16.1, CMB9-22P13.1, RUMY3, PAGE5, RBM28, HBG1, USHBP1,
TCERG1, RO60, TRIM73, TAF8, ARHGAP6, RNASEH1P1, ZRANB3, TMEM116, CNEP1R1, TMEM213, UROD, TSLIG3C, C22orf39, ZNF555, ZNF726, ZNF793, YIF1B, ZNF280A, STPG1, RAD51C, CEP76, CSNK2B, TSSC2, CRYZL1, STARD8,
CNOT10, FAM221A, XRCC2, ZNF675, BAGE2, POTEE, RUMY4, ZNF557, EXO1, MYO3B, IZUMO2, PPIP5K2, YWHAQP5, CTD-2521M24.4, RP11-111M22.2, OR7E12P, NDUFA5, RSKR, VN1R84P, GRM6, TUBGCP4, RHD, PRKAB1, SCML2P1, HCAR1,
AC110926.4, CFAP92, RP11-241F15.10, RP11-797H7.1, MPHOSPH9, MRPL48, HINFP, GUSBP2, RP11-648O15.1, TOP3B, SPC25, ZNF70, SRRM1, NAE1, NOSTRIN, HEMGN, RUMY1, SKA1, ZNF791, ZNF665, PKD1L2, NPFFR1, C4orf36, CENPL, ZNF273,
USP48, ARL15, PCDHB1, FDFT1, DNAH8, RP11-266I3.1, CHEK1, CSPG4P12, ZNF280B, ZNF347, CCDC158, GABRG3, CT45A9, ZNF701, RP11-2I17.1, FANCD2, SAG, RP11-141C7.5, FAM76A, IRAK1BP1, CCDC116, ZNF451, PAAF1, TMEM161B, UQCRH

Transcription factor: ZNF595 (zinc finger protein 595)
